# positive regulation of fever generation by positive regulation of prostaglandin secretion

Organism: Gallus gallus
Source: Gene Ontology annotations
Aspect: biological process
Evidence codes: IEA electronic annotation

Any process that increases the rate or extent of fever generation via positive regulation of the frequency, rate or extent of the regulated release of a prostaglandin from a cell.

Genes annotated directly (2):
- TNFRSF11A (TNF receptor superfamily member 11a): involved in, IEA
- TNFSF11 (tumor necrosis factor superfamily member 11): involved in, IEA

Identifier: GO:0071812
Parent terms: is a positive regulation of fever generation; is a positive regulation of prostaglandin secretion
